RP11-15H20.5
Homo sapiens, miEAA, NPInter precursor

microRNAs (4):
- hsa-mir-222
- hsa-mir-216b
- hsa-mir-6766
- hsa-mir-194-2
